GO term: Golgi vesicle budding
Species: Schizosaccharomyces pombe
Database: Gene Ontology annotations
Description: The evagination of the Golgi membrane, resulting in formation of a vesicle.
Identifier: GO:0048194
Synonyms: Golgi-derived vesicle budding
Parent terms: is a vesicle budding from membrane; part of Golgi vesicle transport
Child terms with annotated genes: Golgi transport vesicle coating (2)
Aspect: biological process
Evidence codes: IBA biological aspect of ancestor

Genes annotated directly (1):
- gpp74 (VPS74p family protein): involved in, IBA

Further genes annotated to more specific terms (2):
glo3, SPOM_SPCC622.14
